clathrin coat (GO:0030118)
Mus musculus, miEAA, GO Annotations indirect mature

microRNAs (14):
mmu-let-7b-5p, mmu-miR-129-5p, mmu-miR-149-5p, mmu-miR-153-3p, mmu-miR-15a-5p, mmu-miR-19b-3p, mmu-miR-223-3p, mmu-miR-26a-5p, mmu-miR-297a-5p, mmu-miR-301b-3p, mmu-miR-324-3p, mmu-miR-340-5p, mmu-miR-425-5p, mmu-miR-5101
